Transcription factor: DMRT2 (doublesex and mab-3 related transcription factor 2)
Species: Homo sapiens
Database: ChEA3 tissue library, upper GI
Content: genes co-expressed with the factor in samples of this tissue

Co-expressed genes (300):
KRT90P, KRTAP5-7, RP11-1084J3.1, NRBF2P3, NF1P9, SPDYE22P, PRDM13, C11orf21, EEF1DP4, SERPINI1, PPIAP31, PAICSP4, TRMT112P6, ACSM4, SPMIP3, RP11-453D16.2, HADHAP1, RHAG, HMBS, RP11-32P22.1, CR1L, GAPDHP76, AC002543.2, CICP11, TMPRSS9,
C2orf15, GNGT2, NTAN1P3, HBBP1, EPB42, BPIFC, PHOSPHO1, RUNDC3A, KLF1, YPEL4, ALAS2, SLC25A39, AMY1A, ALOX12P2, GYPA, TSPAN32, TMCC2, HBQ1, RP11-266L9.1, PLEK2, TENT5C, GCM1, ARL4A, LPIN2, SELENBP1,
AHSP, TRIM60P18, RAB2B, USP9YP4, RP11-428L21.2, TRIM58, RP11-195F19.5, SLC25A37, ARG1, FECH, FAM217A, ANKRD26P1, KCNJ10, GLRX5, HPS1, KEL, C9orf78, GYPB, LYL1, FGFR1OP2, ANKRD55, CYP4X1, ATG4A, RP11-341D18.2, TCL1A,
MPP1, AMY1B, SECISBP2, RPL21P122, BCL2L1, BLVRB, ATP13A5, R3HDM4, BPGM, OSBP2, OAZ1, SCN2B, MAP1LC3B, GMPR, FBXW4P1, TMEM14B, NDEL1, GGNBP1, CCNDBP1, CTD-2319I12.10, RP11-74M13.4, SLC18A1, PSMF1, HBM, NARF,
NEIL2, MED16, TEC, SEC14L3, CD177, GJA9, NT5DC4, MRPS35, GUK1, DCUN1D1, FABP7, RARRES1, MIMS2, GAPDHP1, NCOA4, ZNF451, RNF123, H2BC11, CPEB4, PLIN5, ARL13B, RAP2C, TRPV2, TCP11L2, MSMO1,
TRPC6, METTL21EP, TMX3, SLC2A1, ISCU, TMEM9B, SLC4A1, PPME1, PRRX1, GCKR, FAM181B, CASP16P, CA13, CHST11, POM121L1P, PLA2G2C, IQCF3, NPM1P50, RP11-252A24.2, RNF11, CCNB3P1, KCNK5, GYPC, ELOF1, HEMGN,
GTF2B, GFUS, CDKN2D, SEC14L1, SLC25A19, PDCD10, PPP2R5B, RSAD2, COG2, FLCN, CHID1, MOSPD1, TESC, GAB4, CWC22, E2F2, SPHAR, MYO18A, ANKFY1, RP11-793K1.1, FOXO4, CTB-33G10.1, SEC62, COX4I2, ZBTB8A,
LHPP, CCDC144BP, HSPB2, PIM1, UBB, FBXO36, AKR1B15, DYRK3, RP11-242C24.2, FBXO44, ZNF556, MIEN1, GPR146, ATP1A4, TTLL2, DCK, ARL11, DNAAF6, HSPB2-C11orf52, BTNL9, RP11-648O15.1, NFE2, WDR26, DNAJC27, MYL4,
RIPOR3, KB-1980E6.2, RAD23A, CHSY1, SEPTIN7P2, RNF187, MORC3, POU3F1, NUGGC, CDKL2, FBXO28, PCGF5, ANO8, USP15, MLANA, SPTB, CYP2B7P, HBB, EIF5, BSG, SERBP1P1, ZIM3, MAP4K3, PNP, SDS,
PGS1, ATG14, ZDHHC2, AL049794.1, NAP1L6P, ERMAP, ZNF8, ASCC2, HTRA2, TANK, SLC7A9, UBE2K, NUFIP2, RP11-147I3.1, CCDC62, DPM2, LIMS3, ZNF746, RAP1GAP, RP11-56B16.2, ZNF439, IL18R1, MARF1, R3HDM1, PATE2,
ANK1, SLC19A1, SLC7A6, KMT5A, ACP1, CHMP5, RP11-327P2.7, HBP1, ADIPOR1, RPL7P24, CNPPD1, SPTA1, SNX29, GSTT4, B3GALNT2, HPCAL1, ACKR1, MTMR12, PAPOLG, PPP1R1C, GLUD1P2, SRSF8, POU5F1, PTGES3, PRR29,
TRMO, CALCOCO1, H3C10, SERTAD4BP, CEP19, ZNF544, CD58, M1AP, RBM14-RBM4, CCNT1, CISD2, ERFE, LY6K, RP11-667M19.9, FBXO9, RPS20P21, PSMB4, TRIM39, SDE2, INPP5K, SOD1, LEFTY2, RP11-144C15.2, MARCHF8, POLR3B
